Cell type: Axin2-Palpha+ cell, Lung
Species: Mus musculus
Database: CellMarker 2.0
Cell Ontology: CL:0008019
Papers: Distinct Mesenchymal Lineages and Niches Promote Epithelial Self-Renewal and Myofibrogenesis in the Lung. Cell 2017 (PMID 28886382)
Tissue: Lung
Condition: normal

Marker genes (20):
- Acta2 (actin alpha 2, smooth muscle, aorta): single-cell sequencing (PMID 28886382)
- Actc1 (actin, alpha, cardiac muscle 1): single-cell sequencing (PMID 28886382)
- Actg2 (actin, gamma 2, smooth muscle, enteric): single-cell sequencing (PMID 28886382)
- Actn1 (actinin, alpha 1): single-cell sequencing (PMID 28886382)
- Cnn1 (calponin 1): single-cell sequencing (PMID 28886382)
- Des (desmin): single-cell sequencing (PMID 28886382)
- Itih4 (inter alpha-trypsin inhibitor, heavy chain 4): single-cell sequencing (PMID 28886382)
- Lmcd1 (LIM and cysteine-rich domains 1): single-cell sequencing (PMID 28886382)
- Lmod1 (leiomodin 1 (smooth muscle)): single-cell sequencing (PMID 28886382)
- Map1b (microtubule-associated protein 1B): single-cell sequencing (PMID 28886382)
- Map3k7cl (Map3k7 C-terminal like): single-cell sequencing (PMID 28886382)
- Mustn1 (musculoskeletal, embryonic nuclear protein 1): single-cell sequencing (PMID 28886382)
- Myh11 (myosin, heavy polypeptide 11, smooth muscle): single-cell sequencing (PMID 28886382)
- Myl9 (myosin, light polypeptide 9, regulatory): single-cell sequencing (PMID 28886382)
- Slmap (sarcolemma associated protein): single-cell sequencing (PMID 28886382)
- Sncg (synuclein, gamma): single-cell sequencing (PMID 28886382)
- Tagln (transgelin): single-cell sequencing (PMID 28886382)
- Timp4 (tissue inhibitor of metalloproteinase 4): single-cell sequencing (PMID 28886382)
- Tinagl1 (tubulointerstitial nephritis antigen-like 1): single-cell sequencing (PMID 28886382)
- Tpm2 (tropomyosin 2, beta): single-cell sequencing (PMID 28886382)
